Organism: Xenopus tropicalis
Source: Alliance of Genome Resources disease annotations
Evidence codes: IEA electronic annotation

Associated genes (15):
- myd88 (myeloid differentiation primary response 88): implicated via orthology, IEA based on Myd88 (Mmu)
- serpine1 (serpin peptidase inhibitor, clade E (nexin, plasminogen activator inhibitor type 1), member 1): implicated via orthology, IEA based on Serpine1 (Mmu)
- cxcl8a.2 (C-X-C motif chemokine ligand 8a gene 2): marker via orthology, IEA based on Cxcl2 (Rno), Cxcl3 (Rno)
- clec4ml (C-type lectin domain family 4 member M like): implicated via orthology, IEA based on CD209 (Hsa)
- mbl2 (mannose binding lectin 2): implicated via orthology, IEA based on MBL2 (Hsa)
- LOC100496055 (pulmonary surfactant-associated protein D): marker via orthology, IEA based on Sftpd (Rno)
- ace2 (angiotensin converting enzyme 2): implicated via orthology, IEA based on ACE2 (Hsa)
- egfr (epidermal growth factor receptor): implicated via orthology, IEA based on Egfr (Mmu)
- cxcl8b.2 (C-X-C motif chemokine ligand 8b gene 2): marker via orthology, IEA based on Cxcl2 (Rno), Cxcl3 (Rno)
- XB5952892 (uncharacterized XB5952892): marker via orthology, IEA based on Sftpd (Rno)
- ace (angiotensin I converting enzyme): implicated via orthology, IEA based on ACE (Hsa)
- ccr2 (chemokine (C-C motif) receptor 2): implicated via orthology, IEA based on Ccr1 (Mmu), Ccr2 (Mmu), Ccr5 (Mmu)
- muc4.2 (mucin 4 gene 2): implicated via orthology, IEA based on Muc4 (Mmu)
- ppp1r14c (protein phosphatase 1 regulatory inhibitor subunit 14C): implicated via orthology, IEA based on Ppp1r14c (Mmu)
- muc4 (mucin 4, cell surface associated): implicated via orthology, IEA based on Muc4 (Mmu)

Further genes annotated to more specific terms (165):
plat, cd9, fshb, tlr3, LOC100498019, arc3, thbs1, mmp1, f2, vegfa, ccl4, LOC116408033, LOC100485927, tlr8, LOC100496716, LOC100491968, cxcl8a, LOC100491571, hbe1, a2mb, stat1, cxcl2, ifitm3, LOC101733630, il1r1,
LOC105946710, LOC101734099, hbg2, btk, fgf7, il2rb, LOC101735171, LOC101730594, svep1l, bdh1a, tshb, XB22169518, tgfb1, calcb, ifnl3.4, retn.3, prtn3, il18, LOC116410311, tlr7, LOC116406760, prl, c5ar1, LOC116410319, xilr1,
anpep, gstt1, hgf, thbd, tlr2, cd14, xilr2, serpinf2, itga2b, a2m, fut1, LOC100491742, mhc1-uca, LOC100329164, ptgds, LOC100495962, il10, plg, ccl5, clcf1, casp3.2, LOC101734865, pomc, bpi, cxcl16,
LOC100497196, LOC100498521, LOC100489735, il6, cxcl9, lgals3, mhc2-daa, ifnl3, pdgfb, mhc1-uaa, cxcl10, rab31, casp9, LOC100487812, LOC100491547, cfh, il1b, c4bpa.2, XB5745823, XB990428, ifng, LOC100495918, LOC100492134, clec6a, mmp2,
LOC101734966, c4bpa, LOC100493418, f3, agtr1, tnf, nefl, c3, alb, nfil3, il12rb1, cd68, il2rg, LOC100497762, MGC75752, abo.4, csf3, hbe1.2, apcs.3, LOC100497569, fgf2, LOC116410386, vegfb, abo, LOC105946938,
apcs.2, gc, fthi, LOC100492966, ctsd, LOC101734074, nrp1, crp.1, LOC613063, cd3e, LOC108646250, ctss, lhb, ccl27, LOC100486048, LOC100497914, bpi5, serpina3, ctsl, LOC100497496, abo.2, crp.2, LOC101735147, gh2, pecam1,
LOC100486484, igf1, tnnt2, dpp4, ctsg, prl.2, vdr, fut2, LOC100491908, ifitm1, LOC100492907, mhc2-dab, LOC100497748, msr1, il9

Disease: Coronavirus infectious disease
A viral infectious disease that has material basis in Coronavirus.
Identifier: DOID:0080599
Synonyms: Coronavirus infection; Coronavirus Infections
Parent terms: is a Coronaviridae Infections
Child terms with annotated genes: COVID-19 (125); Middle East respiratory syndrome (1); long COVID (1); severe acute respiratory syndrome (70)
